Organism: Rattus norvegicus
Source: Rat Genome Database disease ontology annotations
Evidence codes: ISO sequence orthology

Genes annotated directly (1):
- Tkt (transketolase): ISO from OMIM; ISO from ClinVar PMID:25741868

Disease: Short Stature, Developmental Delay, and Congenital Heart Defects
Identifier: DOID:9008862
Synonyms: SDDHD; TKT deficiency; transketolase deficiency
Parent terms: is a congenital heart disease; is a Dwarfism; is a Developmental Disabilities
